MAP3K2 (Homo sapiens): relations recorded in curated interaction databases

MAP3K2 interacts with ACTN4 (IntAct/BioGRID) [PMID 32707033]; AXIN1 (BioGRID) [PMID 26884171]; AXIN2 (BioGRID) [PMID 26884171]; BCAS2 (IntAct/BioGRID) [PMID 32707033]; BIRC2 (BioGRID) [PMID 24975362]; BTRC (BioGRID) [PMID 26884171]; CAMK2B (IntAct/BioGRID) [PMID 32707033]; CBY1 (IntAct/BioGRID) [PMID 27173435]; CORO1C (IntAct/BioGRID) [PMID 32707033]; CTNNB1 (BioGRID) [PMID 26884171]; EPB41L2 (IntAct/BioGRID) [PMID 32707033]; EZH2 (BioGRID) [PMID 36517590]; FLNA (IntAct/BioGRID) [PMID 30021884]; GLI1 (BioGRID) [PMID 29662197]; GSK3B (BioGRID) [PMID 26884171]; HNRNPL (BioGRID) [PMID 28611215]; HSP90AA1 (BioGRID) [PMID 22939624]; HSP90AB1 (IntAct) [PMID 22939624]; IKBKG (IntAct/BioGRID) [PMID 20098747]; ITCH (IntAct) [PMID 37219487]; LATS1 (BioGRID) [PMID 33571521]; LATS2 (BioGRID) [PMID 33571521]; LSM14A (IntAct/BioGRID) [PMID 32707033]; MAP2K3 (BioGRID) [PMID 9162092]; MAP2K4 (BioGRID) [PMID 9162092, 10713157, 17906693].
MAP3K2 interacts with MAP2K5 (BIND/IntAct/BioGRID) [PMID 11073940, 12659851, 19903815, 21988832, 24975362, 28514442 and 3 more]; MAP2K7 (BIND/BioGRID) [PMID 10713157, 12659851, 24975362]; MAP3K3 (IntAct/BioGRID) [PMID 14636585, 14743216, 24975362, 26496610]; MAP3K7 (BioGRID) [PMID 36161689]; MAPK7 (IntAct/BioGRID) [PMID 24975362, 32707033]; MAPK8 (BioGRID) [PMID 10713157]; MARK3 (IntAct/BioGRID) [PMID 32707033]; MCM3 (IntAct/BioGRID) [PMID 32707033]; NCKAP1 (IntAct/BioGRID) [PMID 32707033]; NEDD4 (IntAct/BioGRID) [PMID 19953087, 37219487]; NEDD4L (BioGRID) [PMID 19953087, 36161689]; PIBF1 (BioGRID) [PMID 20936779]; PKM (IntAct) [PMID 24606918]; PLG (BIND) [PMID 9733510]; PLK1 (IntAct/BioGRID) [PMID 32707033]; PRKN (BioGRID) [PMID 35509820]; RAB3IP (IntAct/BioGRID) [PMID 27173435]; RPS27A (BioGRID) [PMID 36736316]; RRM2 (IntAct/BioGRID) [PMID 32707033]; SFN (IntAct/BioGRID) [PMID 15778465, 26496610, 36931259]; SH2D2A (BioGRID) [PMID 11073940, 12640115]; SMURF1 (BioGRID) [PMID 19318350, 20804422]; SMYD3 (IntAct/DIP/BioGRID) [PMID 27066749, 35819319]; SQSTM1 (IntAct/BioGRID) [PMID 32707033]; STAMBP (BioGRID) [PMID 24975362].
MAP3K2 interacts with STK38 (BioGRID) [PMID 17906693, 29969578]; STK38L (BioGRID) [PMID 30504095]; STUB1 (IntAct/BioGRID) [PMID 20588253]; STX3 (IntAct/BioGRID) [PMID 26496610]; SUGT1 (IntAct/BioGRID) [PMID 32707033]; TCAF1 (IntAct/BioGRID) [PMID 32707033]; TRAF7 (IntAct/BioGRID) [PMID 26496610, 32707033, 36736316]; TRIM25 (BioGRID) [PMID 29117863]; UBA52 (BioGRID) [PMID 36736316]; UBB (BioGRID) [PMID 36736316]; UBC (IntAct/BioGRID) [PMID 20588253, 36736316]; UBR5 (IntAct/BioGRID) [PMID 32707033]; USP2 (BioGRID) [PMID 24975362]; VAMP7 (BIND) [PMID 12659851]; WWTR1 (BioGRID) [PMID 33571521]; XIAP (IntAct/BioGRID) [PMID 18761086, 24975362]; YAP1 (BioGRID) [PMID 33571521]; YWHAB (IntAct/BioGRID) [PMID 15324660, 17353931, 24255178, 26496610, 28514442, 32707033 and 4 more]; YWHAE (IntAct/BioGRID) [PMID 9452471, 17979178, 26496610, 32707033, 35271311, 36736316 and 1 more]; YWHAG (IntAct/BioGRID) [PMID 15324660, 26496610, 28514442, 32707033, 33961781, 35271311 and 2 more]; YWHAH (IntAct/BioGRID) [PMID 17979178, 28514442, 32707033, 33961781, 36736316, 36931259]; YWHAQ (IntAct/BioGRID) [PMID 26496610, 28514442, 32707033, 33961781, 36736316, 36931259]; YWHAZ (IntAct/BioGRID) [PMID 26496610, 28514442, 32707033, 33961781, 35271311, 36736316].